# hsa00061 Fatty acid biosynthesis

Organism: Homo sapiens
Source: miEAA, miRWalk Pathways mature

microRNAs (32):
- hsa-let-7b-5p
- hsa-miR-10a-5p
- hsa-miR-10b-5p
- hsa-miR-1268a
- hsa-miR-1303
- hsa-miR-130b-5p
- hsa-miR-148b-3p
- hsa-miR-15a-5p
- hsa-miR-17-5p
- hsa-miR-186-5p
- hsa-miR-193b-3p
- hsa-miR-197-3p
- hsa-miR-2110
- hsa-miR-222-3p
- hsa-miR-24-3p
- hsa-miR-26a-5p
- hsa-miR-27b-3p
- hsa-miR-324-3p
- hsa-miR-326
- hsa-miR-331-3p
- hsa-miR-335-5p
- hsa-miR-339-5p
- hsa-miR-423-3p
- hsa-miR-484
- hsa-miR-615-3p
- hsa-miR-744-5p
- hsa-miR-877-3p
- hsa-miR-92a-3p
- hsa-miR-92b-3p
- hsa-miR-93-5p
- hsa-miR-942-5p
- hsa-miR-98-5p
